FEM1C (Homo sapiens): relations recorded in MSigDB transcription factor motif sets

FEM1C has its expression controlled by ETS2; LEF1; NR3C1; SP1; STAT4; STAT6; TCF4.